Organism: Homo sapiens
Source: Harmonizome dataset ChEA Transcription Factor Targets (part 2 of 2)
Set type: transcription factor
Association: target gene-transcription factor associations from low-throughput or high-throughput transcription factor functional studies
Measurement: association by data aggregation

Genes, continued:
CCDC138, UPP1, SVIL, USP24, MATCAP2, NDST2, NUBPL, ZNF624, RBFOX1, UGT2A3, ITGB5, DMRTA2, SGK1, NALF2, MAP3K7, RDH13, RAB17, CTPS2, ST8SIA1, OR5D13, CLIP4, BLK, GJA1, TOGARAM2, EPHX2,
TAF1A, EVX2, METTL13, PPP2CA, LINC01587, VOPP1, DTNB, MET, SLC26A4, EIF4G3, SIN3A, EXPH5, TOB1, GPHN, UBXN2B, RAB33B, OTOS, MVB12B, WLS, RAPGEF2, NHEJ1, HTR6, PLA2G4A, CDH22, ZNF639,
FAM222A, PPP1CA, MAGI2, TMEM40, TAF8, AK3, SPRY4, FKBP5, ABCC1, RAD51AP2, KLHL38, FGGY, CLIP2, RAD9A, ACOT8, MDS2, EMX2, TRUB2, BHMT2, PRAME, ADORA1, MAF, GRIN2B, DOCK5, MAPKAPK2,
PITPNA, C12orf43, TBCK, CLIC5, BBC3, GUCY1B2, SKIL, UBTD1, IQSEC1, KCNJ10, TRPC6, B3GALT2, C1orf21, ABTB2, AADAT, ATP5PF, AAA1, HELT, PRKCH, PRICKLE2, CMTM7, STX18, EXOC4, CCDC148, SEMA6A,
TBC1D7, LAMC3, KDM4C, XDH, HYDIN, MIR1915HG, DAAM1, PAQR9, C1orf174, UGT1A3, SLC36A2, AREL1, BTG2, SMARCD3, HRH2, DDX3X, LINC00479, CMPK1, PPP3CA, COX18, CRIM1, NUDT21, MIMS1, SLC71A1, PPP1R3A,
MRPS23, LOXL4, MAGEB18, SFRP5, OR2A12, PBX3, CCDC13, CCZ1B, KCNH3, MYO18B, NELL1, ZNRF4, CCN4, DENND2B, NDNF, LBR, KCNMB1, LAMA3, SULT1C3, TAFA1, TNFSF8, KCNC2, CDH23, TRPA1, THEM4,
BACH2, MARCHF11, CADM1, DTWD2, KLHL6, VPS8, KIAA1217, BRIP1, LRTM1, H2BC3, RALGPS2, SELENOS, PRKAB2, ACAA2, GATA4, IRS2, PHLDB2, LAPTM5, MAP3K1, SCUBE1, PER1, ABHD12, EPHB3, ROCK2, TFG,
DMRT2, ACHE, FAF1, EBF3, SEMA3A, RASSF10, GNPNAT1, PAQR3, PIP5K1B, CXCL12, ZNF438, SLC25A21, RIMS1, GPRC5A, STT3B, GABRB3, RSPO4, DCAF8L1, SUCO, ZFP36L1, SLC2A10, NMNAT2, ABCB4, LRRC3B, CDCA7L,
LPL, GIP, DOCK1, CUEDC1, ABCD4, NLK, ATE1, MTNR1A, LHX5, XPR1, GARS1, DHRS3, ITGA2, FOXC1, BMPR1B, AREG, CYP4A11, FAM229B, DBNDD2, ENDOD1, NOS1, ANKFN1, B4GALT4, LGI1, MECOM,
GRM1, CSMD1, CCDC150, TRIM2, SLC5A7, AMPD3, LONP2, PCNX1, XKR6, CDC27, NDUFA5, UBR7, CD40LG, PLSCR2, KDM7A, SLC13A3, URGCP, PDE4DIP, GAD1, CDK13, OR52A4P, PBX2, ZIC2, SYNJ1, MTDH,
ROR1, ARL15, AK8, WDR64, FA2H, TMEM179, COQ8B, URI1, EML1, USPL1, DOCK2, KRTAP5-9, GIMAP2, DNAJC25, TGFB3, TNFRSF11B, SLC7A5P2, ARX, SYT1, WDR31, RDH12, TRHR, TRIM38, TWSG1, IKZF2,
FGF7, CPE, AP1S2, IL20RA, CARMIL2, CACNA1E, APTX, STK38L, LEKR1, FAM114A2, TMEM37, PTCHD1, ANK2, CD160, CD36, MYOCD, LRRTM4, BRS3, DUOXA2, ANXA8L1, STAC, THBS4, COL27A1, SERINC5, ANGPT2,
RNF144B, OSBP, RBM12B, CSTF2, BAGE, CCN1, KCTD13, MAGEA4, GMEB1, CCDC167, ALG2, ADAM23, PROSER1, ADAP2, KLHDC10, CMTR2, SLC23A2, SMG7, RAB11FIP5, PITPNM2, SLC26A11, ADGRF2P, SLK, UBE2D4, CKS2,
ODF1, PRKRIP1, DNAJA4, TRIP13, MPPED1, HCFC1R1, IGSF11, MMP2, ABHD17C, ARHGEF3, RCAN2, MADD, TICAM2, HAO1, MAP1B, FSCN1, NFIA, BMP10, CCDC3, WWC2-AS2, MSRA, TMEM107, C12orf75, GULP1, DST,
OLFM3, TRPC5, WDR1, COMMD2, SOX14, PMFBP1, ETV5, KLRA1P, SH3KBP1, PHF12, EMILIN2, CDK3, ZNF717, ZSCAN22, ITPR1, ENAH, FBN1, MLLT3, KCNQ1OT1, HNRNPD, MYRIP, EXTL2, TRIM48, RAB40A, ZNF43,
ADAR, MYO1B, CD55, ZNF638, PPP1R13L, CEP164, MRPL15, STK17A, ZSWIM5, PLSCR4, CEP192, KCNK3, TMEM131L, GALNT11, ABR, TAF7, PTCD3, ATXN7L1, SP100, ATPAF1, GRSF1, BNC1, FOXN4, LIMCH1, PRR23E,
RAMP3, RHOBTB3, TMEM63A, MFHAS1, GPC3, SYNDIG1, RASAL2, PMF1, INPP5A, FAM110B, FAR1, CSNK1G1, PRDM16, TFDP2, CLDN22, SYTL3, NUDT17, IDNK, SNORD28, ZNF300, PCSK1, SH3RF3, MAML2, SLC30A5, TMEM177,
FIGN, SYTL2, GALNT15, LCNL1, ADGRB3, LAMA1, RP2, NPY, PIGH, OLR1, CYP27C1, ARSG, JKAMP, ULK4, ME3, ELAVL2, MYCL, VSTM2L, EBF1, COLEC11, KCNK1, FRRS1, ST6GALNAC3, SNX10, SMCO4,
SLC25A46, TACO1, PPP2R2B, PTPN14, RGS10, WNT10A, PCDH7, SPDL1, TVP23C, LGALSL, TRPM7, BAIAP2L1, SMNDC1, ALCAM, ERICH3, RBM41, NACA2, SMAD6, DGKI, DMBX1, NNAT, PWWP2A, ABCA5, HSPH1, PPP2R5A,
KIDINS220, SFTA3, SERINC3, PLB1, CDHR2, AQP4, ADAMTS3, MYO3B, METTL22, LSM11, CHIA, S100A2, LOC81691, FAM124A, ARL4A, KRT71, CCT6B, CHD7, ZDHHC3, TSPAN8, GLCCI1, VIPR2, RAB12, LMOD1, ODAPH,
CD93, CRH, EPHB1, KCNK2, ZNF595, SHISA6, CASZ1, DECR1, MYO6, RC3H1, FOXL2, ZC3H12D, DPP6, CDK5RAP2, PPP1R3B, PIK3C3, TMEM67, ELAC1, PCNX2, CDK15, SUOX, ENOSF1, PPP1R17, GLIS3-AS1, ASB4,
ADAM11, PAX2, UBAP2, ANKS1B, VSIG4, LOC285074, C1orf87, FAM43A, RIMS4, SARAF, IL17F, CKM, ACTR3B, KCNE4, ZNF716, ZAP70, ERP29, SH3PXD2B, ESCO2, EIF4E, VCAN, MFSD1, ZNF536, PGBD3, POLA1,
TTC29, PITX2, ADAM19, SBF1, MAP3K21, COG2, LTBP4, TBX19, ELP3, USP53, SLC31A2, ADAM7, COA1, FZD4, FBN2, MOSPD2, LRRC2, C10orf62, MEIS2, ABLIM2, FAM53B, RSPO2, PTGR3, AFG1L, KCTD16,
TMEM114, SUGCT, VASH1, ZNF658B, AIM2, KIF9, DISP3, EIF1B, SNTN, CPZ, FIGNL1, ZNF362, BHLHE22, LY6G5C, CYB5D1, SLC22A9, CFAP77, RUBCNL, COPS2, SQOR, BEX1, SLC35F5, TOP2B, MANBAL, LDB2,
UBAC2, MIG7, RNFT2, COL5A2, MSRB3, IGFBPL1, DNAH14, IGBP1, HLX, CRIPTO, SEC22A, IGSF21, ATP6V1B2, SFMBT2, ICOS, IL1R1, PRND, NUF2, MAFK, VANGL2, PRKAG2, TP53INP1, FANCC, AMIGO2, TSHZ1,
RUFY3, PALLD, RASSF5, ST3GAL1, CRIPTO3, PTPRO, PDIK1L, TNFSF9, CAVIN4, ASH1L, GEMIN7, TUSC1, BICRA, QRFPR, RRBP1, CSNK1E, LRP6, MTUS2, DOCK11, RHPN2, LEPROTL1, TECTA, CELF4, NUDT19, ARL4D,
FCRL5, LYRM9, RPN2, DMD, NFIX, MASP1, MAGEH1, ZYG11A, SUPT6H, SEPSECS, CAD, MBNL2, NUMA1, IL15, ANGPTL1, LHX8, GNA13, PHKB, BPESC1, CCDC18, CFAP410, USP49, PPA2, YTHDC1, SREK1,
FANCD2, SREK1IP1, EIF2B2, GABRQ, ANKRD45, RBP5, RNF5, HIBADH, RNF112, PITX1, TCF7L2, CDC50CP, LRCH3, ELOVL5, LDHAL6A, RGS3, DAB2IP, GATM, FER1L6, C9orf50, KCNK9, FXYD6, BCL9, IDO2, IFIT1B,
GAB3, NOC2L, UCHL1, CD2, NPTN, CDH4, POU2F3, NCBP2, KIZ, APC, MMGT1, SLC5A12, MRPL1, NTN1, MKX, CBR4, PAX3, ZNF462, ZSWIM2, ENOX1, OR6Y1, OR5H1, TAL2, CHSY3, CCND3,
FAM184A, C4orf50, SINHCAF, TMEM31, UTP25, TNNT2, CPEB2, FMN2, TLR4, CCDC91, RESF1, NES, SYNPO2L, PREX2, IRF2BPL, TDRD3, IGFBP7, GRM3, MYLK4, AHI1, FOXI2, LY9, RIC1, SPRY1, HNF4A,
SDC1, TOP1, TEX44, NDRG4, CPA4, HCN1, CLTA, SYNE1, RPIA, TEAD4, ADGRV1, INTS6L, TEX38, CD96, UNC5CL, CORO2B, FAM32A, TP53, TOR1AIP2, FNDC1, HUWE1, AGL, CDH12, DMTN, GRIP1,
VASH2, SERPINA7, GAS7, OGDHL, FERMT1, MYC, SLC37A1, GPATCH11, HTATIP2, SLC30A8, ANXA7, LIPC, MCAM, ZC3H4, DOCK3, NENF, KLHL20, XCL2, RNASE9, TEX36, SLC25A13, PIK3R1, FER1L4, SLC22A4, SLC7A14,
FMOD, YPEL2, LRIG3, C1QTNF3, TMCO1, DCBLD2, KCNAB1, CBY2, SGMS1, SLC16A7, IER3, IGSF1, SNORD123, HNRNPA2B1, FOXO3, GABRA1, SESN3, CHST1, MYB, PLCG2, COMMD10, NRG3, SLC39A8, PSKH2, ZNF648,
NAP1L2, PEDS1-UBE2V1, MSH3, CSGALNACT1, VRK1, ARNT2, FGD4, PAX9, TEX14, XKR4, EPHA4, PRSS48, UGGT2, CLASP1, TCP11L1, IL12RB2, TOX2, BACE1, ABCG1, DSCR4, TSPAN13, SLC6A20, PCK2, FBXO17, CRCT1,
DNTTIP1, SLC7A11, ATG10, IFNAR1, CYSTM1, GNAO1, PRKCA, RSU1, TOMM34, TENM2, ASPHD2, THSD7A, ACTG2, COBL, SLC25A4, METTL15, SLC2A12, PXDNL, ZCCHC12, GMFB, KCNMB3, RBM15B, C1QTNF4, SCMH1, SLC29A1,
RPS6KC1, RND3, FOXN3, HIVEP1, SOX21, ZFP36, MFAP3L, ABRA, KRT33A, JAKMIP1, STK32A, TSPAN4, SDK1, SPINK6, TESPA1, TMEM135, TXK, CLEC4A, SLC2A8, GADD45A, SMAD3, GCFC2, CBX4, PRPS1, THSD4,
FARSB, TCF7L1, ADAMTS2, TMEM244, MROH9, UIMC1, DOK5, VMP1, TTBK2, PCID2, MRM3, WSB2, GDAP1, SGCZ, MARK3, VWC2, SEC22B, CYP2E1, KIAA0753, DDC, SAMSN1, PRKN, ATP10B, DTX3, FAM135B,
COA7, AMOT, LGR5, GRIK4, HECW2, TMPRSS9, PLPPR5, ZC3HAV1, ARAP2, EIF2S2, PEX10, AHSA2P, PHACTR2, STMN4, ZNF106, LYPD1, CD200, NEK11, MAGEF1, RPLP2, DNALI1, SH3TC1, PAPOLG, LOXL1, H2AP,
TMTC1, HSPA8, SAXO6, ASTN2, PKHD1L1, ZNF281, AMOTL2, TNFSF18, MAB21L4, SUSD6, CDC14A, INSYN2B, PPP4R1, MMUT, SRR, FKBP9, TGFBR2, NMD3, ANKRD50, CCKBR, PRKAA2, MARS1, AMPH, DSG2, ARHGAP15,
WNT3, MYO16, ANO6, LMO2, SLC10A4, GLRX5, PCYT1B, TMEM266, CCN3, SLC4A10, MYOT, LINGO2, ARHGAP21, GJB3, STARD4, ECT2, CCM2, GJB5, ADORA3, SOX5, IRF2, PALB2, MUC13, EEA1, BRCA1,
UPK1B, SH2D4A, ATG7, BBLN, AZIN1, SNORD78, SCOC, H2BC21, EPDR1, FAM50B, RASA2, THOP1, CTIF, TMEFF2, ADGRG6, ARHGAP10, GFPT2, PTCH2, BOC, SASH1, MYSM1, PITPNC1, MXRA5, MFAP3, CCBE1,
THNSL2, MAP3K5, HOMER2, UGT1A10, LRPPRC, SCN9A, IFT43, SLC24A3, SHISA9, GLRA4, KCNC4, LAMC2, AUTS2, RAB11FIP4, TRPV3, TNIP1, TNFAIP8, SERPINB7, PDCD10, SERPINB2, EDN1, ZMYND8, ARSB, NUP160, MARK2,
AP1M1, WDR36, ADGRF4, GLT1D1, SPTY2D1, PTN, BAALC, CNTNAP4, SIAH1, ARL6IP4, CPA6, RPS6KA3, LINC01555, RALB, RRAS2, CA10, RAET1G, CDC42EP1, GLIS3, FGF17, SLC22A3, EFEMP1, HSPA12A, NAALADL2, TMCC3,
DISP1, SCARNA13, FRZB, CHD9, AMN1, KNG1, DUSP1, ENTHD1, AGFG2, EHHADH, AATF, STOX2, SCD5, CAPN14, LVRN, CRTAC1, TRAK1, TENM1, RASSF3, MAN2A1, THAP2, RASEF, NRL, PARP11, KMT2C,
IL23A, IL19, PGR, COPS3, CKAP5, STK32B, SLCO1C1, LHFPL2, RRAGC, BCL11A, STMN2, CCRL2, BPNT2, DENND10, TUBB, DLGAP4, TBC1D22B, CFAP20DC, PLXNA4, ADAMTS16, SUV39H1, GNA15, EDIL3, CADM2, CCDC80,
PTPDC1, FBXO42, SLC16A1, RFX8, JAZF1, CHCHD3, IRX2-DT, MAP2K3, STAM2, MRPS15, ADAMTS9, NFATC2, CD3E, GUCA2A, FBXL13, AKAP11, GTF2B, KCNN2, ARF1, S100PBP, KCNA5, PDE10A, AUH, PGRMC2, PARN,
ARL6IP6, TEAD1, CCL2, SLC39A10, PDHA1, SLC16A10, AHNAK, FRAS1, KIAA0825, MST1, UQCRHL, ZSWIM8, SEZ6, ELAPOR1, KCNIP2, SLC35A4, BTG1, HOXB13, ORAI1, CALM1, GOSR1, PIP4K2A, CCDC190, SLC9A4, F2RL2,
LUZP6, TANC2, SNORD79, PRRX1, FIGLA, PIRT, DDX56, GREB1, PAPSS1, ACP5, TRAFD1, NEK7, KANK1, A4GNT, CEP152, C22orf31, SLC6A15, CFAP126, CERK, TUBB4B, TBCE, PHF20, LHX1, TINAGL1, KCNN3,
SERP2, NCK1, DYRK2, PAPSS2, PICALM, BZW1, NEK9, PDLIM5, KIF23, STRA8, DIAPH2, TEX2, TNC, SH2D2A, TRIB1, SLAMF7, SV2C, SLCO2A1, DGKG, ZNF706, GCN1, TTLL5, PLLP, EPB41L4B, ANK3,
SLC44A3, AFF4, PTPN1, SLC40A1, PITPNM3, ANO4, LRFN4, GRID1, ACSM4, PTPRG, DOCK10, COL12A1, GID4, ECE1, MROH2B, PARP8, MIXL1, NUS1, CTNNA2, IYD, HLF, CD276, RPTN, SCUBE3, ACCSL,
WRAP53, TNS2, SEC22C, CAMSAP2, RGS8, PLEKHA6, TIPRL, ATP10A, TMEM232, ZNF532, TMC1, DUSP29, CEP55, UGT1A4, MYO7B, BBS12, GATA3, SRGAP3, PCLO, MTURN, MMS19, HOXB1, OLFM1, TYW5, NUP210,
ID2, PCDHB2, CSNK1A1L, TSHZ3, MYH7B, MYOF, KCNK12, MCHR2, LMOD3, FOXP2, PTHLH, KCTD1, ACTB, FUT8, ABCA10, B4GALNT3, CUX2, MAPKAPK3, LIN7A, WT1, PTPRD, PRLHR, XRRA1, RNF208, HSD17B10,
URB2, TBXAS1, PKP1, MNX1, SLC2A3, CCDC185, LTA4H, XKR5, LMNA, HIC1, FMR1NB, LHFPL3, RAI1, RBM15, IL33, LYZL2, HNRNPR, AGPS, NEUROD4, COL22A1, PTP4A1, SUMO1P1, KIFAP3, RIMS2, CTF1,
SLC7A1, GON4L, PRELID2, TMED3, MBNL1, FGF5, FOXG1, TMEFF1, CCL7, WNT5A, GON7, UGT1A5, CHL1, INSIG2, PKD1L3, KALRN, C1QL2, GALNT13, CREB1, NRSN1, VAT1L, CD8A, SYNPR, GPR78, PLPBP,
SPINK2, TSPAN5, COL19A1, DSTN, KIF3B, PMEPA1, ZNF280D, FAM53C, CYP27A1, CENPF, KLF4, KREMEN1, SPINT2, TRERF1, PLK3, DLC1, TRIM33, PPM1D, CMC1, C1orf220, ZNF609, SPAG9, KRCC1, CPSF6, ST8SIA3,
DPH1, TNS4, SFSWAP, TIAM2, UBE2E2, SOAT1, KRT73, TUBGCP4, BCL9L, SLC26A7, CFAP107, SNORA55, SLC22A6, OSBPL3, TEX11, C22orf39, SCFD1, PCCA, RBMS3, SERP1, CCDC34, ITPKB, ATXN3L, TMEM45B, C8orf58,
FAM167A, C1orf56, RPS6KA2, RS1, TMC5, CSNK2A1, ATP9A, TMPRSS4, CMKLR1, RFX3, PIPOX, NCK2, INO80D, RAD21L1, ABLIM1, WNK3, CYP7B1, NOVA1, HAND1, ITLN2, RAB25, NAF1, MAP7, RP1, MAP2K6,
RALGPS1, BICD1, MRPS24, OSBP2, DSCR10, SAAL1, AGMAT, PRPF40B, MYO19, BSN, CIMIP1, SLC24A2, THNSL1, FBXL17, PDZRN3, SLC26A9, WAPL, LRP1B, TAGLN2, TDRD10, ANKHD1, MED13, KCNJ3, SORCS2, SNX2,
ICA1L, SRC, TEX13A, STK35, PRTFDC1, KCNJ13, KCNH1, SLC6A4, CYFIP1, CPEB1, ARHGEF10L, UROD, FRAT1, TMEM43, SLC25A19, ZBTB25, SAP130, KIF14, TAF1, NPSR1, PDIA5, PAK3, KRT19, ATP11A, ADGRG7,
MORN2, TMPRSS6, SNORD44, ESX1, SMOX, DARS2, TMEM163, PDHX, LINC01588, APIP, CLPTM1, GARIN4, PNOC, NMT2, PTGES, DIPK2B, CACNB4, IL17RA, TBPL1, PABPC3, TUSC3, ARMC3, VPS13C, ADRB2, EIF3H,
SDSL, PDE1A, DTL, SCARA3, TNRC6C, ECT2L, ACOX1, LRBA, MOAP1, XXYLT1, STAU2, CCDC177, ADAM29, RELN, TRAPPC6B, SLC16A2, IER3IP1, MUC3A, PMAIP1, VAX1, MBP, PABIR1, CPVL, INAVA, BAHD1,
CACHD1, APLP2, C9orf163, MARCO, DDX59, SNX7, FAM91A1, PLP1, CLDN23, PHACTR1, S100A11, ARHGAP6, MEIS1, GABPA, ACMSD, TRPC7, RBM33, CNTN3, CWC27, ITGA4, CD302, HSD17B14, BAG3, DLX2, SVOP,
AFG3L1P, ATXN10, IQCF3, FOXL2NB, CTNND2, WFDC1, MYO3A, PYDC2, PFN2, ANKDD1A, CNTROB, INTS7, JAG2, NUAK1, FAM219A, CDK8, FOS, SHROOM2, PHF21A, HS3ST3A1, GSS, HDAC9, KIF5C, LYST, SNRNP48,
BICC1, BIN2, FAM76B, NCOA1, DEFB134, CHCHD6, FOXI1, NIFK, F11R, PDE4D, COBLL1, GLRA2, TMEM131, JAM2, ST3GAL5, SLC37A3, LYPD6B, NKAIN1, PLPP7, HIVEP2, MYT1, CACNA1C, TIPARP, TRIM29, HS3ST2,
WIPF1, NECTIN2, PPM1K, ILRUN, MGST3, ERCC6L2, CNTNAP5, AK5, MCC, DICER1, PPP4R4, TBX18, OR6B3, FOSL2, ARL4C, DEDD, AMBN, ZNFX1, MROH1, SDR16C5, RALY, ZNF558, BCAS3, HIPK3, ABTB3,
FAR2, NPY4R, GPN3, CALCRL, SLC25A28, TRRAP, NYAP2, RAB3B, RALBP1, FPR3, UNC50, CCDC149, DYM, TIMM22, GCLM, UACA, CLCF1, LYRM4, ARMH4, RGS2, OXA1L, SNTG1, LRRC8A, PVT1, EDN2,
MUC15, DOCK8-AS1, GSDME, CAMK2G, FAM241A, ZNF800, NKAIN2, LAMB1, KCNQ3, SETD7, HS2ST1, SCARNA17, SHH, NLGN4X, HECTD4, EFL1, KY, IVL, DOCK7, AFF3, ARID5B, CIZ1, ZBTB18, NFE2L3, ATF3,
GEN1, FZD7, CLMN, IRS1, MARCHF5, STX8, TNNI3K, BMP5, ENSA, GIMAP8, MATN2, RNASE12, ATG5, HNF1B, ATP6V1D, GPR87, UNC5D, UGT2B4, PIWIL2, ZC3H12A, BBS9, GRIN3A, SHB, ACTN1, DCAF4L2,
ZNF774, FAM120A, TMEM25, PROK2, NRN1, TTLL7, NDUFAF6, KIF2B, FRMD4A, LRRC8D, PHETA1, CFAP43, LINC02907, TEDDM1, PID1, LRFN5, DHRS2, SPACA3, SIRAL2, ACVR2A, EPHA5, GUSBP4, FCSK, NSUN3, SLIT3,
RAB20, S1PR1, BST2, GLRA1, EXT1, ARHGEF4, CD34, BUB3, AGTR1, FAM133A, FBLN2, PAAF1, TLE2, APOA4, DNAH5, CWC15, RGS4, ABCC3, CDKN2AIP, THSD7B, CDC42BPB, RFPL4B, OXR1, LRRC1, TBX15,
PCSK5, NRXN2, PTGER3, VANGL1, NLRP12, CD48, DCLK1, CYYR1, ANXA2, TXNRD1, EIF4EBP1, GLDC, FAM174B, PNLIPRP2, RGS18, TBC1D4, SETMAR, PBX1, LCE2D, OR6V1, FGF13, FEM1B, FLRT2, BRD9, FAM168B,
LATS2, MON1B, HROB, TTC17, FIG4, PARVA, GIPC2, NEDD4L, METTL18, UNC80, FLT1, ZNF740, PREX1, TACSTD2, DCHS1, PRPF18, BMP7, SNORD49B, FKTN, IRX3, NUDCD1, ODAD2, PSRC1, PCDH15, NLRC4,
ZNF521, ANKRD10, SHQ1, RARA, MSMB, ZAR1, EVA1A, TLN2, MICAL2, TTC32, SLC46A3, CD247, LRRN1, PTPRK, SIPA1L1, BNIP2, CCNQP1, IGF1R, QSER1, FZD1, IGFBP3, TBX3, EFNA1, ZNF275, JAG1,
POLG2, WNT2B, RGL1, ABCB5, HABP2, TMC2, MC2R, ADCY2, OR51G2, NBAS, ZNF157, VTCN1, LDAH, RPL3, QTMAN, MBIP, MAP3K14, SLC38A4, BATF3, SPANXN3, ACTR3, BMP2, KDM5A, WDR6, PLCB1,
PTGFR, REPS2, SHISA3, SPINK5, MAPK4, PIK3C2A, ANKRD6, TSPYL1, NPFFR2, DYNC1H1, TRIM67, TRIP4, VWDE, SPATA17, DNAH17, B3GNT5, CCDC24, PKIB, SPACA9, PRPH2, SDCBP, SEC23IP, OGFOD1, STX11, H2BW4P,
GAS5, CST6, APOH, RERE, BRINP2, GALNT2, EMC2, SDC3, ABHD17B, LEUTX, P4HTM, ATP2B4, PDS5B, ELAPOR2, CXCL2, SNHG1, FBP1, TUBE1, KIF6, SP3, MLC1, FRMPD1, RAB38, KRAS, MMP13,
IWS1, TRIQK, RNF115, G3BP2, LOC284441, LSAMP, EYA2, LOC93432, COP1, ETS1, DRC3, CALM2, PLCG1, RYK, KCNB1, NUMB, MID1, INSL6, FAM78B, TIMP3, SPP2, MICAL3, PIM2, SEMA6D, MSR1,
CSRNP1, RRP15, ALS2, MDGA1, RAB3GAP2, ZHX2, DCDC2, FOXD1, BMP6, FAM149A, MEGF10, APBB2, EXT2, TAF5L, PCBD1, TRPS1, MEAK7, CHI3L1, SHE, PKM, LNX1, ACP6, TCERG1L, TMEM144, EFNA5,
RNF213, PLRG1, DPT, LPAR1, ZNF516, AASDH, GLRX, GLRXP3, FHIT, SCEL, SUDS3, BMAL2, CRIPT, UNQ6494, OSR1, FREM1, DENND1A, OTOGL, MALAT1, AIFM1, HDGFL1, HTR1E, HHAT, SH3PXD2A, PPP1R2C,
PPM1L, GBP4, ATP6V0D2, OR8A1, MMP15, F5, PPFIA4, SH3D19, KRT15, SLC41A1, ZNG1A, SEPTIN10, RIOX2, MAPK8, FSTL5, ATP12A, LRRC37A, CALB2, PCDHAC2, SLC12A2, DACT2, GRB14, TNFSF14, ATP6V1E1, FGF10,
SNORD77, TMTC2, COA6, ZMIZ1, UGT1A1, RANBP17, TCEA2, HOXA2, ENC1, RSBN1L, COQ10B, FGFR1, CPEB3, CORIN, LIPI, UBR5, SLC20A1, SNORD75, GARIN2, P2RY1, ITGBL1, PALM2AKAP2, IVNS1ABP, KRT7, PKHD1,
CBX7, NID2, BANP, LGI2, WDR27, IMMP2L, EEF1A1, DNAH11, C7orf33, NTF3, HIPK1, CXCR4, CEP135, LRAT, CFAP144P1, MRC2, KIAA0930, ELF2, FAM170A, NDRG1, S100A7, HDAC8, SKAP1, SKAP2, ACTR6,
MINPP1, TPRXL, CCDC93, AFAP1L2, PISD, MAT2B, ETV6, RCSD1, SKIC3, LARGE1, MKLN1, DSEL, SERTM1, GCNT1, PARVB, ARRDC3, ARHGEF26, LMX1B, EZH2, CCDC28A, NOS2, NPCDR1, RNF19A, STX17, LYZL4,
ADAM10, CEBPB, TRIT1, MINDY3, MTERF3, GUCY1A1, EPHA2, KLF2, SKA3, CRHR2, ZDHHC7, TNK2, ZNF292, RAB18, IFNLR1, MXI1, ZBTB35, TGFBR1, WDFY3, NOAZFP, MAGI1, ST6GAL2, PKDCC, C7, C9orf43,
CYP39A1, ARMC7, LRRC4C, HTR1A, LRRFIP1, ELMOD1, KMO, CHD2, CARNMT1, SNIP1, SLC35B4, CDC42EP4, ARRDC1, KCNK10, AK9, EOMES, ATIC, ARL1, CDC6, WNK1, TMEM108, MIR9-1HG, PRKG1, ZFYVE9, CTH,
TSPAN7, SPEF2, AOAH, ANLN, TMEM220, STEAP3, C1D, ERICH1, AQP2, NPY6RP, GAD2, SUFU, SNX16, GNAQ, WASF3, ENTREP3, PIP4K2B, ABHD2, CARMIL1, TNFRSF19, DIRAS3, RPE65, PKNOX2, DHX8, PRKX,
THOC7, CFAP45, KCNIP4, BEND7, SHCBP1, DNAH12, OLIG2, DEF6, FNBP4, CPSF2, PSMA5, ARHGAP32, MTRES1, SRRM4, PTCH1, GALNTL6, NDST4, WARS2, ABHD4, SLC35C1, SLC37A4, AP2B1, ARL3, MOCS3, GRP,
PYGO1, SARNP, SLC6A17, BMP2K, RYR3, ABCA4, EMILIN3, VAV3, CD58, ADAMTSL1, GPR161, FNDC7, SCARA5, SLC9A9, GPR155, NOTCH1, SAXO2, SLC47A1, ANKRD55, OLFML1, FEZF1, CER1, ARID1B, JMJD1C, FOXD2,
EFHD2, NRK, WNT4

Gene list: SMAD4
SMAD family member 4. This gene encodes a member of the Smad family of signal transduction proteins. Smad proteins are phosphorylated and activated by transmembrane serine-threonine receptor kinases in response to TGF-beta signaling. The product of this gene forms homomeric complexes and heteromeric complexes with other activated Smad proteins, which then accumulate in the nucleus and regulate the transcription of target genes. This protein binds to DNA and recognizes an 8-bp palindromic sequence (GTCTAGAC) called the Smad-binding element (SBE). The Smad proteins are subject to complex regulation by post-translational modifications. Mutations or deletions in this gene have been shown to result in pancreatic cancer, juvenile polyposis syndrome, and hereditary hemorrhagic telangiectasia syndrome. [provided by RefSeq, Oct 2009] (NCBI Entrez Gene Database, 4089)
Link: http://www.ncbi.nlm.nih.gov/gene/4089
